# GOBP_HEART_GROWTH

Organism: Homo sapiens
Source: MSigDB 2026.2.Hs, GO biological process

heart growth

Members (77):
- TGFB2 (transforming growth factor beta 2)
- MESP1 (mesoderm posterior bHLH transcription factor 1)
- MIR19B1 (microRNA 19b-1)
- ADPRHL1 (ADP-ribosylhydrolase like 1)
- MIR199A1 (microRNA 199a-1)
- CAV3 (caveolin 3)
- CTDP1 (CTD phosphatase 1)
- AKAP6 (A-kinase anchoring protein 6)
- YY1 (YY1 transcription factor)
- TBX5 (T-box transcription factor 5)
- TGFBR1 (transforming growth factor beta receptor 1)
- FGFR2 (fibroblast growth factor receptor 2)
- TBX2 (T-box transcription factor 2)
- GATA4 (GATA binding protein 4)
- TP73 (tumor protein p73)
- DUSP6 (dual specificity phosphatase 6)
- WT1 (WT1 transcription factor)
- ABL1 (ABL proto-oncogene 1, non-receptor tyrosine kinase)
- MIR208A (microRNA 208a)
- NPPA (natriuretic peptide A)
- MEIS1 (Meis homeobox 1)
- KCNK2 (potassium two pore domain channel subfamily K member 2)
- MIR590 (microRNA 590)
- NOTCH1 (notch receptor 1)
- MIR222 (microRNA 222)
- EDN1 (endothelin 1)
- MIR199B (microRNA 199b)
- KRAS (KRas proto-oncogene, GTPase)
- MIR873 (microRNA 873)
- TBX20 (T-box transcription factor 20)
- MIR509-1 (microRNA 509-1)
- GLI1 (GLI family zinc finger 1)
- GSK3A (glycogen synthase kinase 3 alpha)
- PDLIM5 (PDZ and LIM domain 5)
- NRG1 (neuregulin 1)
- IGF1 (insulin like growth factor 1)
- CDK1 (cyclin dependent kinase 1)
- MIR195 (microRNA 195)
- MIR200B (microRNA 200b)
- YAP1 (Yes1 associated transcriptional regulator)
- FES (FES proto-oncogene, tyrosine kinase)
- SKI (SKI proto-oncogene)
- ACACB (acetyl-CoA carboxylase beta)
- RUNX1 (RUNX family transcription factor 1)
- MIR24-1 (microRNA 24-1)
- PAK1 (p21 (RAC1) activated kinase 1)
- FOXP1 (forkhead box P1)
- MIR204 (microRNA 204)
- BMP10 (bone morphogenetic protein 10)
- RBP4 (retinol binding protein 4)
- MIR19A (microRNA 19a)
- BASP1 (brain abundant membrane attached signal protein 1)
- NOG (noggin)
- NDRG4 (NDRG family member 4)
- ERBB4 (erb-b2 receptor tyrosine kinase 4)
- RGS4 (regulator of G protein signaling 4)
- FGF2 (fibroblast growth factor 2)
- MIR1-1 (microRNA 1-1)
- TGFBR3 (transforming growth factor beta receptor 3)
- RGS2 (regulator of G protein signaling 2)
- PPARA (peroxisome proliferator activated receptor alpha)
- PROX1 (prospero homeobox 1)
- MIR25 (microRNA 25)
- SORBS2 (sorbin and SH3 domain containing 2)
- RBPJ (recombination signal binding protein for immunoglobulin kappa J region)
- ZFPM2 (zinc finger protein, FOG family member 2)
- TOMM70 (translocase of outer mitochondrial membrane 70)
- MEF2C (myocyte enhancer factor 2C)
- S1PR1 (sphingosine-1-phosphate receptor 1)
- MIR23A (microRNA 23a)
- PIM1 (Pim-1 proto-oncogene, serine/threonine kinase)
- G6PD (glucose-6-phosphate dehydrogenase)
- VGLL4 (vestigial like family member 4)
- MIR548C (microRNA 548c)
- DIPK2A (divergent protein kinase domain 2A)
- CCNB1 (cyclin B1)
- BMPR1A (bone morphogenetic protein receptor type 1A)

Exact source: GO:0060419
